Gene set: hsa-miR-933
Species: Homo sapiens
Database: Harmonizome dataset TargetScan Predicted Nonconserved microRNA Targets
Description: microRNA 933. microRNAs (miRNAs) are short (20-24 nt) non-coding RNAs that are involved in post-transcriptional regulation of gene expression in multicellular organisms by affecting both the stability and translation of mRNAs. miRNAs are transcribed by RNA polymerase II as part of capped and polyadenylated primary transcripts (pri-miRNAs) that can be either protein-coding or non-coding. The primary transcript is cleaved by the Drosha ribonuclease III enzyme to produce an approximately 70-nt stem-loop precursor miRNA (pre-miRNA), which is further cleaved by the cytoplasmic Dicer ribonuclease to generate the mature miRNA and antisense miRNA star (miRNA*) products. The mature miRNA is incorporated into a RNA-induced silencing complex (RISC), which recognizes target mRNAs through imperfect base pairing with the miRNA and most commonly results in translational inhibition or destabilization of the target mRNA. The RefSeq represents the predicted microRNA stem-loop. [provided by RefSeq, Sep 2009] (NCBI Entrez Gene Database, 100126350)
Link: http://www.targetscan.org/cgi-bin/targetscan/vert_70/targetscan.cgi?mirg=hsa-miR-933
Set type: microRNA
Association: target gene-microRNA associations predicted using nonconserved miRNA seed sequences
Measurement: association by computational motif search

Genes (54):
COBL, RPE65, BEAN1, CYB5B, MRAP2, SEMA3G, ATP2B3, TLDC2, TACSTD2, LTA, ZNF805, GCSAML, DGKA, CAND1, SAMD13, TASP1, PPP2R3B, PDZD4, PDX1, LDLRAD4, SLC9A8, SLC16A2, DCHS1, C1orf226, GAK,
TMBIM6, ST6GALNAC6, ADCY9, TTC4, DAZAP1, CD8A, NSG1, U2AF2, JOSD2, CD22, SDK2, BTNL3, ARNT, PLEKHM2, RHOF, PIK3R5, IGFBP3, CDK9, PLXNA1, SYNGR1, RET, PKNOX2, SCCPDH, TMEM52B, PLEKHM1,
RARA, F7, DLG1, APAF1
